Organism: Homo sapiens
Source: CellMarker 2.0
Tissue: Peripheral blood
Condition: normal

Marker genes (1):
- MS4A1 (membrane spanning 4-domains A1): reported as CD20; experiment (PMID 31552044)

Cell type: CD20+ B cell, Peripheral blood
Papers: Flow Cytometric-Based Analysis of Defects in Lymphocyte Differentiation and Function Due to Inborn Errors of Immunity. Frontiers in immunology 2019 (PMID 31552044)
